Organism: Rattus norvegicus
Source: miEAA, miRWalk GO mature

microRNAs (11):
- rno-miR-494-3p
- rno-miR-16-5p
- rno-miR-195-5p
- rno-let-7d-5p
- rno-miR-21-5p
- rno-let-7a-5p
- rno-let-7e-5p
- rno-miR-15b-5p
- rno-let-7e
- rno-miR-214-3p
- rno-miR-322-5p

microRNA set: GO0007264 small gtpase mediated signal transduction
